PFOCR Pathway Figure Associations 2023
Organism: Homo sapiens
Source: Harmonizome

PMC2891887__F2: CCL21, CCR7, CXCR4, VEGFC
  Lymphangiogenesis and Lymphatic Metastasis in Breast Cancer. (Pathway Figure Optical Character Recognition, )
PMC3081520__F4: ATG12, ATG14, ATG5, ATG7, FADD, FAS
  Autophagy in cigarette smoke-induced chronic obstructive pulmonary disease (Pathway Figure Optical Character Recognition, )
PMC2690004__F3: APC, FES, MET, PTS, TYR
  Metabolic reconstruction of H (Pathway Figure Optical Character Recognition, )
PMC2679052__F7: AKT1, CDKN1A, PTEN
  Diagram summarizing differences in expression of interaction genes enriched within the KEGG p53 signaling pathway, and possible interactions of corresponding proteins with the androgen receptor (Pathway Figure Optical Character Recognition, )
PMC2998553__F3: LAT, RET, ZAP70
  Screen shot of the user interfaceofSimmune2.0 (Pathway Figure Optical Character Recognition, )
PMC2956880__F4: BAD, BDNF, GAB1, UNK
  Schematic diagram showing the interaction of the p75NTR and TrkB signaling pathways (Pathway Figure Optical Character Recognition, )
PMC2798273__F1: ADO, APP, NDP
  Role of CobT in the late steps of AdoCbl biosynthesis (Pathway Figure Optical Character Recognition, )
PMC2849646__F3: AKT1, CDK5, EGFR, GRB2, MYC, SHC1
  Frequent amplification and overexpression of multiple EGFR-family-signaling components in non-small cell lung cancer (NSCLC) (Pathway Figure Optical Character Recognition, )
PMC2667932__F1: EGFR, PPM1A, SMAD2, SMAD3, SMAD4
  Model for TGFB1-induced PAI-1 expression (Pathway Figure Optical Character Recognition, )
PMC3129395__F4: ATF2, GRB2, MMP9
  Molecular model of extranuclear functions of PV in promoting thyroid carcinogenesis via the integrin-FAK-cSrc signaling cascade (Pathway Figure Optical Character Recognition, )
PMC2945552__F11: CD14, MYD88, PDE4D
  Proposed signaling pathway modulated by TH2-3 in LPS-induced RAW264.7 cells (Pathway Figure Optical Character Recognition, )
PMC2707763__F6: CA3, PROK1, PROKR1, RCAN1, RCAN2, RCAN3
  PROK1 induction of RCAN1-4 and IL-8 (Pathway Figure Optical Character Recognition, )
PMC3195192__F2: VEGFD, VEGFA, VEGFC
  VEGF-VEGFR signaling in lymphangiogenesis (Pathway Figure Optical Character Recognition, )
PMC2376838__F8: EPO, STAT3, TF
  LRG-Accelerated Differentiation Defines Unique G-CSFR Signaling Pathways Downstream of PU.1 and C/EBPE That Modulate Neutrophil Activation (Pathway Figure Optical Character Recognition, )
PMC3004842__F2: CIT, CS, EDA, MAL, MET, TYR
  Flux-sum intensity in Z (Pathway Figure Optical Character Recognition, )
PMC2898451__F8: ARC, EGR1, PDGFRB
  Schematic illustration of signaling pathways involved in PDGF-mediated induction of Arc expression (Pathway Figure Optical Character Recognition, )
PMC3097535__F4: CP, CTNND2, F2RL1, RPL23A
  Global gene expression and Ingenuity biological functions analysis on PCB 153 and 138 induced human PBMC in vitro reveals differential mode(s) of action in developing toxicities. (Pathway Figure Optical Character Recognition, )
PMC2671566__F7: LAT, LRP4, MUSK
  Wnt signals organize synaptic prepattern and axon guidance through the zebrafish unplugged/MuSK receptor (Pathway Figure Optical Character Recognition, )
PMC1479345__F7: DBI, LAMP2, MYC, POLR2A, TCEA2
  Pathway analysis (Pathway Figure Optical Character Recognition, )
PMC2769250__F3a: ABCB6, ALAD, CPOX, UROD, UROS
  Trafficking of Heme and Porphyrins in Metazoa (Pathway Figure Optical Character Recognition, )
PMC1964754__F6: EDAR, FURIN, MMP2
  Furin in development, homeostasis and disease (Pathway Figure Optical Character Recognition, )
PMC2943859__F9: FADD, GADD45B, TRADD, TRAF1, TRAF2, XIAP
  TNF-R1 signaling pathways (Pathway Figure Optical Character Recognition, )
PMC3225656__F1: CAT, CMKLR2, TPK1
  Model of the glucose sensing network of S (Pathway Figure Optical Character Recognition, )
PMC2915700__F6: CD44, HAS2, IL1B
  Schematic representation of the line of events by which HA modulates the leukocyte-EC interaction (Pathway Figure Optical Character Recognition, )
PMC2577715__F9: CUL3, KEAP1, MAFK
  Nrf2 and transcriptional regulation of Gamma-GCSh expression (Pathway Figure Optical Character Recognition, )
PMC2722250__F2: ARC, CHP1, CHP2
  Silent chromatin assembly in budding and fission yeast (Pathway Figure Optical Character Recognition, )
PMC2704867__F5: EGFR, PDK1, PDK2, PTEN
  Darpp-32 and Its Truncated Variant t-Darpp Have Antagonistic Effects on Breast Cancer Cell Growth and Herceptin Resistance (Pathway Figure Optical Character Recognition, )
PMC2946555__F2: CDH1, LATS1, MST1
  Merlin, a "Magic" Linker Between the Extracellular Cues and Intracellular Signaling Pathways that Regulate Cell Motility, Proliferation, and Survival. (Pathway Figure Optical Character Recognition, )
PMC2958230__F1: ARL2, TBCA, TBCB, TBCC, TBCD, TBCE
  Effect of TBCD and its Regulatory Interactor Arl2 on Tubulin and Microtubule Integrity (Pathway Figure Optical Character Recognition, )
PMC3081180__F7: CCR2, CDH1, IL4R, MMP9, TNF
  The participation of MCP-1, TNFA, MMP-9, E-cadherin, and Beta-catenin in macrophage fusion (Pathway Figure Optical Character Recognition, )
